Usher syndrome type 1
Homo sapiens, Rat Genome Database disease ontology annotations

An Usher syndrome characterized by profound congenital deafness, vestibular dysfunction and early development of retinitis pigmentosa.

Identifier: DOID:0110826
Synonyms: US1; USH1; Usher Syndrome, Type I
Parent terms: is a Usher syndrome
Child terms with annotated genes: Usher syndrome type 1B (2); Usher syndrome type 1C (1); Usher syndrome type 1D (2); Usher syndrome type 1F (2); Usher syndrome type 1G (2); Usher Syndrome Type 1M (1)
Evidence codes: IAGP association of genotype and phenotype; ISS sequence or structural similarity

Genes annotated directly (7):
- ADGRV1 (adhesion G protein-coupled receptor V1): IAGP from ClinVar PMID:21569298
- CDH23 (cadherin related 23): IAGP from ClinVar; IAGP from ClinVar PMID:11090341; IAGP from ClinVar PMID:11138009; 24 more
- ESPN (espin): IAGP from ClinVar PMID:29572253
- MYO7A (myosin VIIA): IAGP from ClinVar; IAGP from ClinVar PMID:10094549; IAGP from ClinVar PMID:10425080; 63 more
- PCDH15 (protocadherin related 15): IAGP from ClinVar; IAGP from ClinVar PMID:15660226; IAGP from ClinVar PMID:22135276; 5 more
- USH1C (USH1 protein network component harmonin): IAGP from ClinVar PMID:10973247; IAGP from ClinVar PMID:12136232; IAGP PMID:17407589; 4 more | onset, IAGP PMID:23251578
- USH1G (USH1 protein network component sans): IAGP from ClinVar; IAGP from ClinVar PMID:11941484; IAGP from ClinVar PMID:21569298

Further genes annotated to more specific terms (1):
ZFHX4
